Leukocyte, Undefined
Homo sapiens, CellMarker 2.0

Cell Ontology: CL:0000738
Papers: Host response biomarkers in the diagnosis of sepsis: a general overview. Methods in molecular biology (Clifton, N.J.) 2014 (PMID 25319788) | Single-cell analyses and machine learning define hematopoietic progenitor and HSC-like cells derived from human PSCs. Blood 2020 (PMID 32614947) | Probing single-cell metabolism reveals prognostic value of highly metabolically active circulating stromal cells in prostate cancer. Science advances 2020 (PMID 32998889)
Tissue: Undefined
Condition: normal

Marker genes (20):
- CD11a-d: experiment (PMID 32614947)
- FCGR1A (Fc gamma receptor Ia): reported as CD64; review (PMID 25319788)
- CX3CR1 (C-X3-C motif chemokine receptor 1): review (PMID 25319788)
- Mac-1: experiment (PMID 32614947)
- CD40 (CD40 molecule): review (PMID 25319788)
- CD48 (CD48 molecule): experiment (PMID 32998889); review (PMID 25319788)
- CD80 (CD80 molecule): review (PMID 25319788)
- IL2RA (interleukin 2 receptor subunit alpha): reported as CD25; review (PMID 25319788)
- FCGR3A (Fc gamma receptor IIIa): experiment (PMID 32998889)
- TREM1 (triggering receptor expressed on myeloid cells 1): review (PMID 25319788)
- TLR4 (toll like receptor 4): review (PMID 25319788)
- FCGR3B (Fc gamma receptor IIIb): experiment (PMID 32998889)
- CD69 (CD69 molecule): review (PMID 25319788)
- CD14 (CD14 molecule): review (PMID 25319788)
- HLA-DR: review (PMID 25319788)
- CTSS (cathepsin S): experiment (PMID 32998889)
- TRBC2 (T cell receptor beta constant 2): experiment (PMID 32998889)
- ITGAL (integrin subunit alpha L): reported as LFA-1; experiment (PMID 32614947)
- GNLY (granulysin): experiment (PMID 32998889)
- PTPRC (protein tyrosine phosphatase receptor type C): experiment (PMID 32998889)
